dementia
Saccharomyces cerevisiae S288C, Alliance of Genome Resources disease annotations

A cognitive disorder resulting from a loss of brain function affecting memory, thinking, language, judgement and behavior.

Identifier: DOID:1307
Synonyms: Amentia; amentias; dementias; familial dementia; familial dementias; senile paranoid dementia
Parent terms: is a cognitive disorder; is a Diseases of the Aged
Child terms with annotated genes: deafness-dystonia-optic neuronopathy syndrome (2); Kohlschutter-Tonz syndrome (9); Alzheimer's disease (130); Creutzfeldt-Jakob disease (3); Lewy body dementia (2); Huntington's disease (45); vascular dementia (19); Frontotemporal Lobar Degeneration (14)
Evidence codes: IEA electronic annotation

Associated genes (7):
- HMG2 (hydroxymethylglutaryl-CoA reductase (NADPH) HMG2): implicated via orthology, IEA based on HMGCR (Hsa)
- CDC48 (AAA family ATPase CDC48): implicated via orthology, IEA based on VCP (Hsa)
- HSC82 (Hsp90 family chaperone HSC82): marker via orthology, IEA based on HSP90AA1 (Hsa)
- HMG1 (hydroxymethylglutaryl-CoA reductase (NADPH) HMG1): implicated via orthology, IEA based on HMGCR (Hsa)
- GLR1 (glutathione-disulfide reductase GLR1): marker via orthology, IEA based on GSR (Hsa)
- CAP2 (F-actin-capping protein subunit beta): marker via orthology, IEA based on Capzb (Rno)
- HSP82 (Hsp90 family chaperone HSP82): marker via orthology, IEA based on HSP90AA1 (Hsa)

Further genes annotated to more specific terms (184):
AAC1 AAC3 AAD10 AAD14 AAD3 AAD4 AKR1 AKR2 ALD2 ALD3 ALD4 ALD5 ALD6 AQY1 ARG1 ATG18 ATG21 ATP1 ATP16 ATP20 ATP5 BAR1 BNA1 BNA6 BNI4
BZZ1 CAT2 CCC2 CDC3 CDC33 CDC42 CDC55 CLA4 CMD1 CNB1 COR1 COX2 CTA1 CTT1 CYC1 CYC7 CYM1 DAL5 DID4 DNM1 DSK2 DYN1 ECM10 EFT1 EFT2
ENO1 ENO2 ERG11 ERR1 ERR2 ERR3 ERV25 ESS1 FIS1 FMS1 FPR2 FRE7 FRQ1 FUS3 FZO1 GDH1 GDH3 GLN1 GSH2 GTT2 HLJ1 HMS1 HMX1 HOG1 HOS4
HRP1 HRR25 HSF1 HSP60 HST1 HST2 IDH1 IFA38 IKS1 JHD2 KGD2 KIN28 KSS1 MAS1 MCM2 MEC1 MGM1 MIX17 MRE11 MRK1 MSL1 NHP10 NMA111 NOP13 NPL3
PDE2 PEP1 PEP4 PET9 PHO85 PHO87 PHO90 PHO91 PKC1 PLC1 POL30 POR1 POR2 PRE3 RAD3 RAV2 RCK2 RIM11 RPS6A RPS6B RPT6 RRS1 SAC6 SEC17 SIN3
SIR2 SIS1 SKM1 SKO1 SNF1 SNP1 SNT1 SOA1 SOD1 SOD2 SPT15 SSA1 SSA2 SSA3 SSA4 SSC1 SSE1 SSE2 SSL2 SSO1 SSO2 STE20 STE23 SUI2 TDH1
TDH2 TDH3 TEF1 TEF2 TEL1 TFS1 THI73 TIM13 TIM8 TNA1 TOM40 TOR1 TOR2 TUB1 TUB2 TUB3 TYE7 UGA1 ULA1 VPS30 VPS73 VTH1 VTH2 VVS1 XRN1
YAP1801 YAP1802 YDJ1 YHB1 YLR179C YNR065C YPS3 YPS7 YUH1
